cellular response to starvation
Xenopus laevis, Gene Ontology annotations

Any process that results in a change in state or activity of a cell (in terms of movement, secretion, enzyme production, gene expression, etc.) as a result of deprivation of nourishment.

Identifier: GO:0009267
Parent terms: is a cellular response to nutrient levels; is a cellular response to stress; is a response to starvation
Child terms with annotated genes: cellular response to amino acid starvation (11); cellular response to glucose starvation (2)
Aspect: biological process
Evidence codes: IEA electronic annotation; ISS sequence or structural similarity

Genes annotated directly (1):
- foxo1.L (forkhead box O1 L homeolog): acts upstream of or within, ISS; ISS PMID:22510882

Genes annotated directly: acts upstream of or within, IEA (5):
cartpt.L, cartptl.L, cartptl.S, MGC145330.L, MGC145330.S

Genes annotated directly: acts upstream of or within, ISS (4):
- wdr45b.S (WD repeat domain 45B S homeolog)
- wipi2.L (WD repeat domain, phosphoinositide interacting 2 L homeolog)
- wdr45.S (WD repeat domain 45 S homeolog)
- wipi1.S (WD repeat domain, phosphoinositide interacting 1 S homeolog)

Further genes annotated to more specific terms (12):
samtor.S, eif2ak4.L, impact.L, eif2s1.S, rragc.S, rragd.S, kics2.L, asns.L, rnf152.S, rnf152.L, nprl3.L, rragd.L
